# small molecule metabolic process

Organism: Candida albicans SC5314
Source: Gene Ontology annotations
Aspect: biological process
Further genes annotated only to more specific terms: 533
Evidence codes: IBA biological aspect of ancestor

The chemical reactions and pathways involving small molecules, any low molecular weight, monomeric, non-encoded molecule.

Genes annotated directly (1):
- CAALFM_C106720CA (uncharacterized protein): involved in, IBA

Identifier: GO:0044281
Synonyms: small molecule metabolism
Parent terms: is a metabolic process
Child terms with annotated genes: monosaccharide metabolic process (49); alcohol metabolic process (72); one-carbon metabolic process (8); vitamin metabolic process (26); urea metabolic process (3); oxoacid metabolic process (287); small molecule catabolic process (114); small molecule biosynthetic process (212); formaldehyde metabolic process (1); urate metabolic process (1); nucleobase-containing small molecule metabolic process (184)
